MP:0008995 early reproductive senescence
Mus musculus, Enrichr library MGI Mammalian Phenotype 2017

Set type: genes associated with a phenotype

Genes (18):
Foxo3, Per2, Magel2, Top3b, Per1, Pcsk6, Sftpc, Kitl, Taf4b, Nhlh2, Fanca, Il33, Nxf2, Fst, Sycp2l, Fshr, Cyp17a1, Spo11
